Organism: Homo sapiens
Source: KEA3, Cheng.PPI library
Content: binding partners compiled by Cheng and colleagues

Interacting proteins (31):
- AKT1 (AKT serine/threonine kinase 1)
- AKT2 (AKT serine/threonine kinase 2)
- ATF4 (activating transcription factor 4)
- ATF5 (activating transcription factor 5)
- BCL6 (BCL6 transcription repressor)
- BMPR2 (bone morphogenetic protein receptor type 2)
- CDC25A (cell division cycle 25A)
- COP1 (COP1 E3 ubiquitin ligase)
- COPS6 (COP9 signalosome subunit 6)
- CSNK2B (casein kinase 2 beta)
- DDIT3 (DNA damage inducible transcript 3)
- EEF1G (eukaryotic translation elongation factor 1 gamma)
- FN1 (fibronectin 1)
- GDF9 (growth differentiation factor 9)
- GIT1 (GIT ArfGAP 1)
- GRN (granulin precursor)
- HLA-B (major histocompatibility complex, class I, B)
- KAT5 (lysine acetyltransferase 5)
- MAP2K1 (mitogen-activated protein kinase kinase 1)
- MAP2K7 (mitogen-activated protein kinase kinase 7)
- MCM3AP (minichromosome maintenance complex component 3 associated protein)
- MYO18A (myosin XVIIIA)
- PSMA3 (proteasome 20S subunit alpha 3)
- RBM4 (RNA binding motif protein 4)
- RBM48 (RNA binding motif protein 48)
- RELA (RELA proto-oncogene, NF-kB subunit)
- RIDA (reactive intermediate imine deaminase A)
- SETDB1 (SET domain bifurcated histone lysine methyltransferase 1)
- SIAH1 (siah E3 ubiquitin protein ligase 1)
- SMAD3 (SMAD family member 3)
- SMURF1 (SMAD specific E3 ubiquitin protein ligase 1)

Kinase: TRIB3 (tribbles pseudokinase 3)
